Organism: Homo sapiens
Source: Rat Genome Database disease ontology annotations
Evidence codes: IAGP association of genotype and phenotype

Genes annotated directly (1):
- KDM1A (lysine demethylase 1A): IAGP from ClinVar; IAGP from OMIM; IAGP from ClinVar PMID:26656649

Disease: Cleft Palate, Psychomotor Retardation, and Distinctive Facial Features
Identifier: DOID:9001445
Synonyms: CPRF; PALATAL ANOMALIES-WIDELY SPACED TEETH-FACIAL DYSMORPHISM-DEVELOPMENTAL DELAY SYNDROME
Parent terms: is a cleft palate; is a Facies; is a Psychomotor Disorders; is a Craniofacial Abnormalities
